# CDC40

Organism: Homo sapiens
Source: miEAA, NPInter mature

microRNAs (21):
hsa-miR-192-3p, hsa-miR-222-3p, hsa-miR-30e-3p, hsa-miR-3121-3p, hsa-miR-3143, hsa-miR-3163, hsa-miR-340-3p, hsa-miR-367-3p, hsa-miR-371a-3p, hsa-miR-543, hsa-miR-548a-5p, hsa-miR-548b-3p, hsa-miR-548c-3p, hsa-miR-548d-3p, hsa-miR-548h-5p, hsa-miR-548i, hsa-miR-548j-5p, hsa-miR-548x-3p, hsa-miR-568, hsa-miR-606, hsa-miR-888-3p
